U2 snRNP binding
Bos taurus, Gene Ontology annotations

Binding to a U2 small nuclear ribonucleoprotein particle.

Identifier: GO:1990447
Parent terms: is a snRNP binding
Aspect: molecular function
Evidence codes: IEA electronic annotation

Genes annotated directly (1):
- STRAP (serine/threonine kinase receptor associated protein): enables, IEA
